Organism: Homo sapiens
Source: Rat Genome Database disease ontology annotations
Evidence codes: IAGP association of genotype and phenotype

Genes annotated directly (1):
- POLR3B (RNA polymerase III subunit B): IAGP from ClinVar; IAGP from OMIM; IAGP from ClinVar PMID:16199547; 6 more

Disease: Charcot-Marie-tooth disease type 1I
A Charcot-Marie-Tooth disease type 1 characterized by delayed motor development in the first years of life associated with gait abnormalities, sensory ataxia, hyporeflexia, and distal sensory impairment due to a sensorimotor peripheral neuropathy that mainly affects the lower limbs that has material basis in heterozygous mutation in the POLR3B gene on chromosome 12q23. This disease is progressive.
Identifier: DOID:0070834
Synonyms: Charcot-Marie-Tooth disease, demyelinating, IIA 1I; Charcot-Marie-Tooth disease, demyelinating, type 1I; Charcot-Marie-Tooth neuropathy, type 1I; CMT1I
Parent terms: is a Charcot-Marie-Tooth disease type 1; is a autosomal dominant disease
